Set: nucleocytoplasmic transport (GO:0006913)
Species: Saccharomyces cerevisiae
Database: YeastEnrichr library GO Biological Process 2018
Set type: genes annotated to a Gene Ontology biological process

Genes (18):
SXM1, SEH1, NTF2, POM152, TOM1, NPA3, POM34, REI1, IWR1, SRP40, FMP52, MTR2, NUP60, MAD1, NDC1, NUP170, GSP1, NUP157
